GO term: dopamine biosynthetic process
Species: Drosophila melanogaster
Database: Gene Ontology annotations
Description: The chemical reactions and pathways resulting in the formation of dopamine, a catecholamine neurotransmitter and a metabolic precursor of noradrenaline and adrenaline.
Identifier: GO:0042416
Synonyms: dopamine anabolism; dopamine biosynthesis; dopamine formation; dopamine synthesis
Parent terms: is a dopamine metabolic process; is a catecholamine biosynthetic process
Child terms with annotated genes: dopamine biosynthetic process from tyrosine (1)
Aspect: biological process
Evidence codes: IBA biological aspect of ancestor; IDA direct assay; IEA electronic annotation; IEP expression pattern; IMP mutant phenotype

Genes annotated directly (5):
- Ddc (Dopa decarboxylase): involved in, IMP PMID:6133219
- Hn (Henna): involved in, IEP PMID:17376153; IBA; IEA
- ple (pale): involved in, IEP PMID:17376153; IMP PMID:19238209; IEA
- t (tan): involved in, IDA PMID:16299587
- Trhn (Tryptophan hydroxylase neuronal): involved in, IEA
